Organism: Homo sapiens
Source: DisGeNET, curated associations
Class: Disease or Syndrome

Associated genes (5):
- PTH (parathyroid hormone): score 0.60; CTD; 3 papers
- ACP5 (acid phosphatase 5, tartrate resistant): score 0.30; CTD; 2 papers
- ALPL (alkaline phosphatase, biomineralization associated): score 0.30; CTD; 1 papers
- CRP (C-reactive protein): score 0.30; CTD; 1 papers
- IL6 (interleukin 6): score 0.30; CTD; 1 papers

Disease: Hyperparathyroidism, Secondary
UMLS: C0020503
